DNA N6-methyladenine demethylase activity
Caenorhabditis elegans, Gene Ontology annotations

Catalysis of the reaction: 2-oxoglutarate + an N6-methyl-2'-deoxyadenosine in DNA + O2 = a 2'-deoxyadenosine in DNA + CO2 + formaldehyde + succinate.

Identifier: GO:0141131
Synonyms: DNA N(6)-methyladenine demethylase activity
Parent terms: is a 2-oxoglutarate-dependent dioxygenase activity; is a DNA demethylase activity
Aspect: molecular function
Evidence codes: IDA direct assay; IEA electronic annotation

Genes annotated directly (1):
- nmad-1 (DNA N6-methyl adenine demethylase): enables, IDA PMID:25936839; IEA
